Simian virus 5 (strain 21004-WR): curated Gene Ontology annotations
Source: UniProt-GOA
Evidence codes: ISS sequence or structural similarity

GTPase activity (molecular function, GO:0003924)
- L (RNA-directed RNA polymerase L): enables, ISS
